Organism: Mus musculus
Source: Rat Genome Database disease ontology annotations
Evidence codes: IAGP association of genotype and phenotype; ISO sequence orthology

Genes annotated directly (22):
- Fbxo32 (F-box protein 32): ISO PMID:23972212
- Smad9 (SMAD family member 9): IAGP from MouseDO; ISO from CTD
- Bmpr1b (bone morphogenetic protein receptor, type 1B): ISO from ClinVar PMID:22374147
- Bmpr2 (bone morphogenetic protein receptor type 2): IAGP from MouseDO; ISO from ClinVar PMID:10903931; ISO from CTD PMID:25460361
- Cav1 (caveolin 1, caveolae protein): ISO from CTD
- Kcnk3 (potassium channel, subfamily K, member 3): ISO from CTD
- Id1 (inhibitor of DNA binding 1, HLH protein): ISO PMID:20522807
- Ryr1 (ryanodine receptor 1, skeletal muscle): ISO PMID:23972212
- Hdac1 (histone deacetylase 1): ISO from CTD PMID:22711276
- Acvrl1 (activin A receptor, type II-like 1): ISO from ClinVar PMID:26387786
- Ptgis (prostaglandin I2 (prostacyclin) synthase): ISO PMID:32236489
- Mfn2 (mitofusin 2): ISO PMID:23972212
- Bmpr1a (bone morphogenetic protein receptor, type 1A): ISO from ClinVar PMID:28492532
- Rfc1 (replication factor C (activator 1) 1): ISO PMID:37410515
- Trim63 (tripartite motif-containing 63): ISO PMID:23972212
- Hdac5 (histone deacetylase 5): ISO from CTD PMID:22711276
- Foxf1 (forkhead box F1): ISO from ClinVar PMID:19500772
- Mir23a (microRNA 23a): ISO PMID:25815108
- Mfn1 (mitofusin 1): ISO PMID:23972212
- Hdac4 (histone deacetylase 4): ISO from CTD PMID:22711276
- Sox17 (SRY (sex determining region Y)-box 17): ISO PMID:36919784
- Fgfr2 (fibroblast growth factor receptor 2): ISO PMID:29722558

Genes annotated directly: IAGP from MouseDO (4):
Tnfsf4, Adora2a, Vip, Pparg

Further genes annotated to more specific terms (5):
Atp13a3 Capns1 Cps1 Eng Tbx4

Disease: primary pulmonary hypertension
A chronic pulmonary heart disease characterized by an increase of blood pressure in the pulmonary artery, pulmonary vein, or pulmonary capillaries, among others, has symptoms shortness of breath, dizziness, fainting, leg swelling.
Identifier: DOID:14557
Synonyms: familial primary pulmonary hypertension; heritable pulmonary arterial hypertension; idiopathic and/or familial pulmonary arterial hypertension; idiopathic pulmonary arterial hypertension; idiopathic pulmonary hypertension; idiopathic pulmonary hypertensions
Parent terms: is a digenic disease; is a chronic pulmonary heart disease; is a pulmonary hypertension
Child terms with annotated genes: primary pulmonary hypertension 2 (1); Neonatal Pulmonary Hypertension (1); primary pulmonary hypertension 6 (1); primary pulmonary hypertension 4 (1); primary pulmonary hypertension 5 (1); primary pulmonary hypertension 3 (2); primary pulmonary hypertension 1 (4); primary pulmonary hypertension 7 (1)
